Organism: Dictyostelium discoideum
Source: Gene Ontology annotations
Aspect: biological process
Evidence codes: IBA biological aspect of ancestor

Genes annotated directly (1):
- DDB_G0286085 (hypothetical protein): involved in, IBA

Further genes annotated to more specific terms (7):
- ada (adenosine deaminase)
- cda (cytidine deaminase)
- DDB_G0275179 (adenosine deaminase-related growth factor)
- DDB_G0291478 (hypothetical protein)
- iunH (N-D-ribosylpurine ribohydrolase)
- udpA (uridine phosphorylase)
- udpB (uridine phosphorylase)

GO term: nucleoside catabolic process
The chemical reactions and pathways resulting in the breakdown of any one of a family of organic molecules consisting of a purine or pyrimidine base covalently bonded to a sugar ribose (a ribonucleoside) or deoxyribose (a deoxyribonucleoside).
Identifier: GO:0009164
Synonyms: nucleoside breakdown; nucleoside catabolism; nucleoside degradation
Parent terms: is a nucleoside metabolic process; is a nucleobase-containing small molecule catabolic process; is a glycosyl compound catabolic process
Child terms with annotated genes: purine nucleoside catabolic process (4); ribonucleoside catabolic process (7); 2'-deoxyribonucleoside catabolic process (1); pyrimidine nucleoside catabolic process (5)
